Compound: MEDICATION
Species: Homo sapiens
Database: DGIdb

Targets (4):
- BDNF (brain derived neurotrophic factor): NCI
- CAMK2G (calcium/calmodulin dependent protein kinase II gamma): NCI
- CRH (corticotropin releasing hormone): NCI
- HNF4A (hepatocyte nuclear factor 4 alpha): NCI
